Structure: ABpraapppa
Species: Caenorhabditis elegans
Database: WormBase anatomy annotations
Description: embryonic cell
Identifier: WBbt:0006244
Parent terms: is a embryonic cell

Genes expressed here (5):
- egl-18 (Putative transcription factor egl-18): WBPaper00004833
- elt-6 (Transcription factor elt-6): WBPaper00004833
- hcp-3 (Histone H3-like centromeric protein hcp-3): uncertain, WBPaper00005281
- nhr-2 (Nuclear hormone receptor family member nhr-2): uncertain, WBPaper00002779
- ten-1 (EGF-like domain-containing protein;Teneurin-1;Tox-GHH domain-containing protein): WBPaper00025239

Genes expressed here: WBPaper00040986 (7):
myrf-2 rbm-26 ceh-41 cdc-5L zip-8 nhr-171 eor-1

Genes expressed here: enriched, WBPaper00061340 (300):
VC5.2, cpg-8, dpy-10, idh-1, ret-1, dhs-4, prx-13, T25B9.1, Y73C8B.3, dsl-6, cpn-2, K09G1.1, T28C6.8, Y41G9A.10, dhs-21, grsp-3, rml-4, acs-5, ech-8, acox-1.2, nac-1, hum-4, cyp-13A10, daf-22, qdpr-1,
F40H3.3, noah-2, dpy-14, cht-1, nhr-94, pax-3, nhr-163, inx-13, hch-1, acdh-12, T01D1.8, acsd-1, nlp-31, cuti-1, best-8, ptr-25, C44C1.1, him-8, dhs-27, prx-14, glam-3, pdi-2, prx-12, tdo-2, dpy-7,
str-31, pmp-2, col-121, F17C8.9, cyp-13B1, phlp-2, gst-42, Y23H5B.8, F57B9.1, F37C4.4, tag-10, idpp-16, mup-4, cest-24, aldo-2, nhr-145, mab-21, gtnt-29, cki-2, mcu-1, R05D3.9, nhr-263, cyp-13B2, K03B8.8, mlt-8,
K07B1.4, E04F6.6, cysl-2, prx-6, Y102A11A.5, dbd-2, ugt-58, lam-3, kynu-1, ZK669.2, asns-2, cyp-29A2, vab-3, T20B3.1, cpg-24, dnj-20, D1005.2, ins-33, mca-2, prx-2, ptr-23, bus-6, ctsa-3.2, npr-42, fig-1,
acox-1.1, nhr-152, cyp-34A1, ifb-1, F46H5.7, C06C3.4, txdc-12.2, tbx-11, fbn-1, unc-52, fkb-7, B0205.4, ZK402.3, sdz-8, nab-1, vab-19, nsy-4, F32H2.6, lfe-2, Y55B1BL.1, F31C3.6, nnt-1, acdh-11, acbp-3, fasn-1,
aco-1, clec-196, ven-1, col-76, dpy-3, prx-3, dct-6, T24C12.3, nhr-22, gpdh-1, dpy-11, zip-12, wrt-10, R05H11.2, Y38H8A.1, sma-1, pod-2, aass-1, C07A4.2, cyn-6, nhr-97, hadb-1, M03A1.8, fln-2, Y57G11C.31,
Y45F10B.59, F58B6.1, nhr-34, txdc-12.1, sym-1, K11H12.7, ced-1, fkb-3, hacl-1, cpt-4, clec-78, W09D6.5, spin-1, Y106G6D.8, rml-5, cutl-2, F40A3.2, vgln-1, Y51H4A.24, C09F9.2, mecr-2, C17C3.1, clec-1, C31C9.7, cest-33,
ins-34, D1014.2, H41C03.1, Y45F10A.7, C26F1.1, F15B9.8, pgm-2, pmpl-1, T19B10.5, nhr-221, zig-3, F46E10.2, fbxa-46, pmt-2, drd-1, faxc-1, gst-12, erp-44.2, F26E4.3, T05E12.8, sqt-3, dpy-17, hsp-25, B0365.9, lact-5,
ugt-60, cbl-1, best-14, col-158, F55C9.5, C47E12.13, ctl-2, sra-34, pah-1, K08H2.7, gpdh-2, aagr-4, Y41G9A.5, F46G11.6, chw-1, gtnt-51, Y110A2AL.4, sru-20, nhx-1, ctg-1, acn-1, pcbd-1, C05C8.7, F27D9.7, cpg-20,
lrp-1, ham-2, nhr-62, let-4, gly-6, F46F11.7, bus-18, gtnt-2, K02E10.4, F48D6.4, inx-5, nhx-3, ceeh-1, hxk-1, R148.5, H40L08.2, C55A6.6, W04H10.6, dpy-2, Y58A7A.2, F38B7.2, Y41D4B.6, pals-1, dao-3, ras-2,
noah-1, T14B4.5, dhs-28, C29E4.15, K10D3.6, maoc-1, C26B9.3, F58H10.1, B0393.5, mlt-11, R12C12.5, alh-10, dsl-3, F53F1.2, F55C9.3, cal-5, F11E6.9, inx-12, gmap-1, tag-273, ugt-25, gst-20, F48F7.3, rml-3, lips-10,
mfsc-1, Y54E5A.8, hgo-1, T09F5.1, ifa-3, B0361.9, C01H6.8, ttr-20, tep-1, elt-3, lpr-7, T19C4.1, prx-5, C39B10.7, srlf-31, F44E2.4, C48E7.1, igdb-3, F41C3.2, lact-8, F53B3.5, dhhc-4, let-805, let-653, ptr-1
